Gene list: sphingolipid biosynthetic process (GO:0030148)
Species: Caenorhabditis elegans
Database: WormEnrichr library GO Biological Process AutoRIF
Set type: genes linked to the term through PubMed papers that mention both

Genes (36):
acs-20, acs-22, alfa-1, ced-9, cyp-13A12, cyp-25A1, cyp-33C8, daf-16, daf-2, daf-7, egl-1, fath-1, gar-3, hyl-1, hyl-2, lagr-1, manf-1, mec-2, ncr-1, nhr-13, nhr-49, nhr-66, nhr-80, pha-4, skn-1,
slcr-46.3, sma-6, stl-1, tat-2, tsp-12, tsp-14, tsp-21, ugt-18, ugt-19, ugt-41, ugt-63
